GO term: microtubule nucleation by spindle pole body
Species: Aspergillus nidulans FGSC A4
Database: Gene Ontology annotations
Description: The 'de novo' formation of a microtubule, mediated by the spindle pole body.
Identifier: GO:0051417
Synonyms: microtubule nucleation by SPB; SPB-mediated microtubule nucleation; spindle pole body-mediated microtubule nucleation
Parent terms: is a microtubule nucleation by microtubule organizing center
Aspect: biological process
Evidence codes: IMP mutant phenotype

Genes annotated directly (2):
- ANIA_03062 (protein pcpA): acts upstream of or within, IMP PMID:23087372
- mipA: acts upstream of or within, IMP PMID:2194669
